Phenotype: abnormal efferent ductules of testis morphology
Species: Mus musculus
Database: Mouse Genome Informatics, Mammalian Phenotype annotations of single-gene genotypes
Description: any structural anomaly in the small seminal ducts that lead from the testis to the head of the epididymis
Identifier: MP:0004728
Synonyms: abnormal ductuli efferentes testis; abnormal efferent duct; abnormal vas efferens
Parent terms: is a abnormal internal male genitalia morphology
Child terms with annotated genes: absent efferent ductules of testis (3); dilated efferent ductule of testis (4)

Genes whose perturbation gives this phenotype (5):
- Lgr4 (leucine-rich repeat-containing G protein-coupled receptor 4): Lgr4<Gt(pGT0TMpfs)1Wcs>/Lgr4<Gt(pGT0TMpfs)1Wcs> PMID:16406039
- Esr1 (estrogen receptor 1 (alpha)): Esr1<tm1Ksk>/Esr1<tm1Ksk> PMID:10670526
- Bsg (basigin): Bsg<tm1Tmu>/Bsg<tm1Tmu> PMID:23727514
- Nr0b1 (nuclear receptor subfamily 0, group B, member 1): Nr0b1<tm1.1Lja>/Y PMID:11564714
- Hexb (hexosaminidase B): Hexb<tm1Grv>/Hexb<tm1Grv> PMID:9645704

Further genes annotated to more specific terms (6):
- Adgrg2 (adhesion G protein-coupled receptor G2)
- Ca2 (carbonic anhydrase 2)
- Emx2 (empty spiracles homeobox 2)
- Pax2 (paired box 2)
- Pax8 (paired box 8)
- Slc9a3 (solute carrier family 9 (sodium/hydrogen exchanger), member 3)
